Organism: Homo sapiens
Source: Harmonizome dataset Phosphosite Textmining Biological Term Annotations
Set type: biological term
Association: protein-biological term associations by occurrence of biological term in abstracts of publications describing phosphosite on protein
Measurement: association by text-mining

Genes (167):
ACACA, ACE, ADAM17, ADAM22, AIMP1, AKT1, APP, APPL1, AQP2, ARFIP2, ATP2A1, ATP2A2, BAD, BCL2, CAMK2A, CAMK2D, CANX, CASQ1, CASQ2, CASR, CAV1, CDK1, CELF1, CERT1, CFL1,
CGA, CHEK1, CKAP4, CLTC, CREB1, CRYAB, CSF1R, CYP1A1, CYP2E1, CYP3A4, DAPK1, DDIT3, DLG1, DNM1L, DUSP1, EEF2K, EIF2AK3, EIF2B5, EIF2S1, EIF4EBP1, ERN1, FGF2, FOS, FOXO1, FOXO3,
FXYD1, G6PC1, GABRA4, GABRB3, GAPDH, GEM, GJA1, GOLGA2, GORASP2, GPR15, GSK3A, GSK3B, GTF2I, H2AX, H3C1, HDAC5, HK2, HSPB1, HTT, IFNAR1, IKBKB, IRS1, ITPR1, ITPR3, JPH2,
JUN, KCNA2, KCND2, KCNJ1, KCNK3, KCNK9, KDELR1, KRT18, LY96, MAP3K5, MAPK1, MAPK14, MAPK3, MAPK8, MAPRE3, MAPT, MC1R, MDM2, MET, MTOR, NCOA3, NDRG1, NOS3, NOX5, ORAI1,
OSBP, PACS2, PAK2, PAM, PCSK9, PDIA6, PDPK1, PITPNM1, PKD2, PLA2G4A, PLA2G6, PLN, PNPLA8, PPP1R12A, PPP1R14A, PPP1R1A, PPP1R3A, PPP2CA, PRKAA1, PRKCA, PRKCB, PRKCD, PRKD1, PSEN1, PSEN2,
PTPN1, PTPN11, PTPN2, RB1, REM1, REM2, RET, RGS19, RHOA, RPS6, RPS6KA5, RPS6KB1, RRAD, RTN4, RYR1, RYR2, SCN5A, SEC63, SLN, SNCA, SNCAIP, SPTLC1, SRC, SRI, STAT1,
STAT3, STAT5A, STAT6, STIM1, STK38, STX17, SYK, TNFRSF1A, TNNI3, TP53, TPM1, TSC2, UBE2J1, USO1, VCP, VIM, XBP1

Gene set: reticulum
The second compartment of the stomach of a ruminant in which folds of the mucous membrane form hexagonal cells. (BRENDA Tissue and Enzyme Source Ontology, BTO_0000347)
